# Basal-Like Breast Carcinoma

Organism: Homo sapiens
Source: DisGeNET, all sources
Class: Neoplastic Process

Score 0.1 to 0.3 (6):
BRCA1, EGFR, ERBB2, ESR1, FOXC1, TP53

Score below 0.1, mostly text-mined (239):
PIK3CA CD44 FOXF2 PGR PIK3CB PIK3CD PIK3CG YBX1 PTEN CDH1 FOXC2 MET SOX10 VIM CD274 WWOX SALL4 ACTB PARP1 ANXA1 BRCA2 KLF5 CDKN2A CLDN7 DUSP4
EGF ETS1 EZH2 FBP1 HGF IL6 KRT5 KRT14 MMP7 MMP14 MYC RPS6KA3 SNAI2 THY1 TWIST1 MBD2 CLDN1 MELK NES BRD4 FOXQ1 MIR100 CD24 ABAT ACTN1
AKT1 AKR1B1 ARF1 ARHGAP1 BCL2 BIK BMI1 BSG DDR1 CANX CAV1 CBL CD74 CD151 CDC42 CENPE COL11A2 CRYAB CTNNB1 DNMT1 DUSP1 DUSP5 ELAVL2 CTTN EPHB2
ESR2 ESRRB FABP7 ACSL4 FAT2 FOXM1 FLNB FLT4 FN1 FRA16D GABRP GATA3 GCNT2 GLI1 GLO1 GLS GRB2 GRM1 HAS2 HDAC2 HMGA1 FOXA1 FOXA2 HES1 TNC
ID4 IGF1 IGF1R IL1A IL1B IL1RN CXCL8 IL13RA2 IDO1 ITGA6 ITGA5 ITGAV ITK KIF5A KIFC3 LEPR LGALS7 LOXL2 LYN EPCAM MAZ ME1 MGMT MLH1 MMP9
MSH2 MYBL2 NOS2 NRAS NTRK1 ROR1 PDK1 PDPK1 PI3 PLA2G4A PLAU PRKCA PRKCB PRKCD MAPK1 MAPK3 PTX3 S100A2 SALL1 CCL2 SKP2 SLC2A1 SLC22A3 SMN1 SMN2
SNAI1 FSCN1 SOX11 SRC TRIM21 STAT3 AURKA SUV39H1 SYK TAFAZZIN TFRC TGFB1 TGFBR2 UGT8 VEGFC VWF WNT5A MFAP5 USP9X FZD7 CUL4A TNFRSF11A INPP4B MAP3K14 DCLK1
CD163 ABCG2 MAP4K4 BCAR1 ARHGAP11A PDCD6IP RAD50 MSLN PDPN POSTN KHDRBS3 KDM5B LYVE1 UBE2C KLF12 SIRT2 KDM1A WWTR1 PRPF31 USP21 DKK3 AGO2 IL17B TOX3 RACGAP1
PINX1 PHIP IL17RB INAVA CLDND1 CAMK1D NDRG2 ARRDC3 PREX1 CIP2A TRIB3 FTO CSPP1 WNT5B CCDC8 HORMAD1 PPP1R9B PRRT2 TWIST2 ROPN1B MIR126 MIR143 MIR146A MIR17 MIR200A
MIR205 MIR21 MIR221 MIR29B1 MIR29C MIR34C MIR375 MIR424 LGALS7B CCR2 MIR374B MIR4274 FOXCUT H3P10

UMLS: C3642347
